Gene set: hsa-miR-4694-5p
Species: Homo sapiens
Database: Harmonizome dataset TargetScan Predicted Nonconserved microRNA Targets
Link: http://www.targetscan.org/cgi-bin/targetscan/vert_70/targetscan.cgi?mirg=hsa-miR-4694-5p
Set type: microRNA
Association: target gene-microRNA associations predicted using nonconserved miRNA seed sequences
Measurement: association by computational motif search

Genes (247):
GBP1, ACTR3, ZNF563, GPR183, ETV7, ANKUB1, CDKL5, ESRP2, KLHDC2, RETSAT, EXOSC1, SYT15, DDX52, TMEM52B, ATP5MC3, F3, TIMM21, EMC6, SLC10A2, SAV1, ALS2, PLRG1, DCUN1D5, ATOSA, FAM184B,
MATCAP2, OAS1, BCL10, ERCC1, UGT3A1, TAF2, MALT1, NCR3LG1, CDC42SE2, TRMT5, HDHD5, AGL, FANCD2, TPPP2, TEFM, PLK4, NDUFS2, TMEM212, UBE2M, NETO1, MEGF9, DNAI4, FLJ44635, TMEM183A, PLD5,
TYMS, ZNF345, CPSF2, BBS9, CKAP2, NRG2, MTCP1, CD177, SCN8A, BAG1, ZIC1, PIGA, ZNF689, ZNF791, CCR7, CMTM3, CA3, DRP2, SNRPE, PIGM, STARD9, TXNDC5, MMD, MAP4, SOS2,
PPP2R2A, DCC, TSPAN12, NPY1R, FCER1G, DBF4, NTRK3, SEMA3C, KCNMA1, TIA1, SLC25A28, DNAAF1, ABCA8, CLIP1, POLR2D, PLPP3, PCMT1, DGKE, ARL17A, ACAA1, MEGF11, LAMC2, ZNF814, FAM241A, AMER2,
DNMT3B, ZFP3, LIMK2, LHX8, GPC5, GADL1, STXBP4, ZBTB18, FBXO47, MBL2, RAG2, DUOX1, ZNF326, PDCD2, YRDC, FXYD6, PSME4, PWWP2A, PTPRZ1, COL12A1, CNGA2, SLC4A4, TMEM158, WARS2, MAML1,
IRF1, CCL4L1, POSTN, CCL4L2, LRRFIP1, TKTL1, FARP1, RASA4, TSFM, YAF2, TGS1, E2F5, ZNF607, TSC22D3, EP400, HPS5, SMIM14, ARHGEF7, GSTM4, DPY19L2, SLC6A12, ZNF566, STX2, NDUFB4, HM13,
OGG1, GPM6A, ZNF569, ERAP2, DPY19L3, IL22RA1, RUBCNL, GCNT2, NPR3, IMMT, CCDC43, ZNF10, CYP46A1, TNFRSF10D, EDAR, MGME1, PNKD, CDC42EP3, G2E3, ZNF781, ESRP1, RNF112, TEX56P, EPHA5, DKK1,
TRIB1, OSBPL3, CDC14A, MSR1, UBAP1, RASGRF1, INSM2, ASAP1, GRIN2A, SIM2, PRRG4, VAV1, PBX1, PHACTR2, TP53INP1, KANSL3, C10orf105, ICA1L, SPATA6L, ESAM, JMJD6, SLA2, ANKRD33B, ZNF33A, RASSF8,
LOC100506388, USP51, TENT5D, MTRF1L, LIN54, FAM107B, DSEL, PALLD, EXOSC2, ZFP69, PTEN, LMAN2L, MAPKAPK3, MAPRE1, C2orf42, COMMD6, OTOR, VBP1, IGSF5, ZBTB14, MIB1, VEGFD, ANK1, CD33, TAB2,
EIF4EBP2, GSTZ1, SLC2A1, SRGN, CAMK1D, ANAPC13, INAVA, SYNDIG1L, H2BC4, RBM20, HTATIP2, KIF11, GALNT13, SKP1, FBXW11, DHX33, IQCE, NMT1, C5orf24, DVL2, CCDC88A, INA
